# PD231569

Organism: Homo sapiens
Source: Probes & Drugs

Targets (4):
- MAPT (microtubule associated protein tau): biochemical pActivity 4.75
- KDM4E (lysine demethylase 4E): biochemical pActivity 4.45
- RORC (RAR related orphan receptor C): biochemical pActivity 4.75
- ALDH1A1 (aldehyde dehydrogenase 1 family member A1): biochemical pActivity 4.4
